LINC00445
Homo sapiens, Enrichr library lncHUB lncRNA Co-Expression

Set type: genes whose expression correlates most with the named gene across public RNA-seq samples
Resource: https://amp.pharm.mssm.edu/lnchub/

Genes (100):
- ACTN3 (actinin alpha 3)
- ADAM18 (ADAM metallopeptidase domain 18)
- ADAM33 (ADAM metallopeptidase domain 33)
- ADAMTS2 (ADAM metallopeptidase with thrombospondin type 1 motif 2)
- ADAMTS5 (ADAM metallopeptidase with thrombospondin type 1 motif 5)
- ADAMTS7 (ADAM metallopeptidase with thrombospondin type 1 motif 7)
- ADGRD1 (adhesion G protein-coupled receptor D1)
- ADGRD2 (adhesion G protein-coupled receptor D2)
- ALX4 (ALX homeobox 4)
- ARHGAP28 (Rho GTPase activating protein 28)
- ASAP3 (ArfGAP with SH3 domain, ankyrin repeat and PH domain 3)
- C17orf58 (chromosome 17 open reading frame 58)
- C1QTNF2 (C1q and TNF related 2)
- CAPZA3 (capping actin protein of muscle Z-line subunit alpha 3)
- CD248 (CD248 molecule)
- CDAN1 (codanin 1)
- CDKN2C (cyclin dependent kinase inhibitor 2C)
- CHMP2B (charged multivesicular body protein 2B)
- CLEC3B (C-type lectin domain family 3 member B)
- COL14A1 (collagen type XIV alpha 1 chain)
- COL16A1 (collagen type XVI alpha 1 chain)
- COL3A1 (collagen type III alpha 1 chain)
- COL5A1 (collagen type V alpha 1 chain)
- COL5A2 (collagen type V alpha 2 chain)
- COL5A3 (collagen type V alpha 3 chain)
- COL6A6 (collagen type VI alpha 6 chain)
- CPXM1 (carboxypeptidase X, M14 family member 1)
- DBN1 (drebrin 1)
- DCHS1 (dachsous cadherin-related 1)
- DCN (decorin)
- DDR2 (discoidin domain receptor tyrosine kinase 2)
- DIRC1 (disrupted in renal carcinoma 1)
- DPT (dermatopontin)
- DRAXIN (dorsal inhibitory axon guidance protein)
- EBF1 (EBF transcription factor 1)
- EIF4E1B (eukaryotic translation initiation factor 4E family member 1B)
- ELN (elastin)
- EMILIN2 (elastin microfibril interfacer 2)
- EXOSC7 (exosome component 7)
- FBLN7 (fibulin 7)
- FBN1 (fibrillin 1)
- FKBP14 (FKBP prolyl isomerase 14)
- FKBP9 (FKBP prolyl isomerase 9)
- FSTL1 (follistatin like 1)
- GALNT17 (polypeptide N-acetylgalactosaminyltransferase 17)
- GARS1 (glycyl-tRNA synthetase 1)
- GSC2 (goosecoid homeobox 2)
- HDAC9 (histone deacetylase 9)
- HSPA12B (heat shock protein family A (Hsp70) member 12B)
- IHO1 (interactor of HORMAD1 1)
- IL11RA (interleukin 11 receptor subunit alpha)
- ITM2A (integral membrane protein 2A)
- JUN (Jun proto-oncogene, AP-1 transcription factor subunit)
- KERA (keratocan)
- KRT9 (keratin 9)
- LAMA2 (laminin subunit alpha 2)
- LBX1 (ladybird homeobox 1)
- LINC03041 (long independently transcribed non-coding RNA 3041)
- LMX1A (LIM homeobox transcription factor 1 alpha)
- LOXL1 (lysyl oxidase like 1)
- LRP1 (LDL receptor related protein 1)
- LRP6 (LDL receptor related protein 6)
- LTBP4 (latent transforming growth factor beta binding protein 4)
- METRNL (meteorin like, glial cell differentiation regulator)
- MEX3B (mex-3 RNA binding family member B)
- MFAP5 (microfibril associated protein 5)
- MMP14 (matrix metallopeptidase 14)
- MXRA8 (matrix remodeling associated 8)
- NAV3 (neuron navigator 3)
- NEUROG1 (neurogenin 1)
- OLFML2B (olfactomedin like 2B)
- OR52A1 (olfactory receptor family 52 subfamily A member 1)
- OR52E4 (olfactory receptor family 52 subfamily E member 4)
- OSR2 (odd-skipped related transciption factor 2)
- OXTR (oxytocin receptor)
- P3H1 (prolyl 3-hydroxylase 1)
- PCDH18 (protocadherin 18)
- PLAC9 (placenta associated 9)
- PLAG1 (PLAG1 zinc finger)
- PRLH (prolactin releasing hormone)
- PRRG3 (proline rich and Gla domain 3)
- PTGFR (prostaglandin F receptor)
- RECK (reversion inducing cysteine rich protein with kazal motifs)
- RSPO2 (R-spondin 2)
- S1PR2 (sphingosine-1-phosphate receptor 2)
- SEMA6C (semaphorin 6C)
- SGCG (sarcoglycan gamma)
- SH3PXD2B (SH3 and PX domains 2B)
- SLIT3 (slit guidance ligand 3)
- SVBP (small vasohibin binding protein)
- TMEM240 (transmembrane protein 240)
- TMEM269 (transmembrane protein 269)
- TNXB (tenascin XB)
- TWIST2 (twist family bHLH transcription factor 2)
- UBTD2 (ubiquitin domain containing 2)
- VGLL3 (vestigial like family member 3)
- WNT2 (Wnt family member 2)
- ZFTA (zinc finger translocation associated)
- ZNF521 (zinc finger protein 521)
- ZPLD1 (zona pellucida like domain containing 1)
